# KSR2 (kinase suppressor of ras 2)

Organism: Homo sapiens
Source: KEA3, BioGRID 2021 library
Content: binding partners from BioGRID

Interacting proteins (7):
- COPS6 (COP9 signalosome subunit 6)
- CYSRT1 (cysteine rich tail 1)
- HNRNPL (heterogeneous nuclear ribonucleoprotein L)
- HSP90AA1 (heat shock protein 90 alpha family class A member 1)
- MAP2K1 (mitogen-activated protein kinase kinase 1)
- MAP3K8 (mitogen-activated protein kinase kinase kinase 8)
- NGB (neuroglobin)
